Organism: Homo sapiens
Source: ChEA3, GTEx co-expression library
Content: the 300 genes whose expression follows the factor's most closely across GTEx samples

Co-expressed genes (300):
TTC3, AHI1, ZNF667, MELTF-AS1, IFT80, DZIP3, ICA1L, IFT172, CFAP91, CEP126, PAXBP1-AS1, DZANK1, ZSCAN1, TNRC6A, ZNF585B, CCDC30, L3MBTL1, ZNF334, ZNF638, LRP2BP, THOC1, UNC79, LRRC37A3, PHC1, RTL5,
FAM218A, ZNF540, GRM6, KSR2, COL11A2, AGO3, UPF3A, ZNF226, LINC00632, ZNF419, CELF6, POGZ, TP53BP1, SLC25A27, SYT14, ZNF404, ZNF177, ARFGAP1, CCDC66, WDR17, ZNF596, CEP290, SLC4A8, BBS5, ZNF19,
ZFP90, HDAC6, ANKS3, PHF21B, ATP8A2, FAM228B, CCDC24, RABL2B, ZNF37A, GPR173, CSTF3, LMLN, P4HTM, CCDC191, ZNF594, BLTP1, RING1, DNAL1, CCDC148, CLCN6, CELF3, DENND6B, DICER1-AS1, DMTF1, CELSR3,
ZNF175, SCG5, BAIAP3, CPLANE1, ASIC4, CDRT4, IFT46, EXTL3-AS1, GNAS, RPGRIP1L, MATCAP1, ZFR2, ZNF667-AS1, TDRP, GNB3, DTX3, ZNF470, MOK, MAP6, CHST8, CCDC181, PPP1R3E, EFHC1, RTEL1, B9D1,
QSOX2, NAT14, SEZ6L2, ZNF135, SUPT7L, LINC00665, SYNGAP1, ZNF248, ARMCX2, TRO, FAM227A, ZNF606, FAM184A, PLP2, ZNF302, NAALAD2, ARHGAP33, ZNF599, ZRANB2, PILRB, ZNF529, SCNN1D, ATP6V0E2-AS1, LRRC74BNL, MAP9,
SEC31B, CFAP36, TNKS, SLC35G2, REC8, LINC01586, CCDC82, CFAP298, TCEA2, MDH1B, JAKMIP3, PABPN1, UNC80, ZNF721, TSPYL2, PCNX2, ZBTB7B, PMS1, CPT1C, C2CD5, ZSCAN30, GPRASP1, C16orf46, ZNF607, LZTFL1,
ZNF75A, ZFP2, ZP1, RIC3, BRF1, CHD5, RIMBP2, HYDIN, ASIC3, NAA40, ZFP37, POLI, CAPRIN2, ZNF528, ERCC3, CSRNP2, ZNF605, IFT27, EID2B, ZNF37BP, BRD3OS, ZNF10, CTBP1, IQCK, AP2B1,
ZMAT1, STK33, ZSCAN18, SH2B1, PTPRN, EFNA4, DNALI1, CRMP1, ZNF583, CIRBP, ZFP28, PRICKLE3, RABL2A, GLT8D1, SLC25A14, ZNF585A, MYO15A, SLC2A11, ZBED8, MIR7-3HG, IQCE, ZNF451, TSC2, ARF6, ZNF780B,
VWA5B1, KPNA5, TSC1, ABCC8, PARP6, PRR36, HTATSF1, STX16, CLHC1, CCDC57, CPEB1, FAM153CP, MAP3K12, TMEM179, DRC4, BSCL2, WDR19, INSM1, ZNF441, DDX17, CUL7, CDK20, RBM4B, WDR35, ATAT1,
RAB1B, ZNF582-DT, ZBED11, KHDC1, GPR61, ZMYM4, PCSK1N, ZNF542P, SPEF2, ZNF793, DGKE, PRL, AP3B2, STK36, ZNF154, KNDC1, COL9A2, IGSF1, CBX5, ATF2, IGDCC3, CYP51A1-AS1, ATN1, NISCH, SMPD4,
IFT38, TCEAL6, LUC7L, EME2, ZSCAN26, LINC01567, USP11, ZNF76, MALINC1, STK24, TCEAL2, POMT1, KLF3, C19orf81, HECA, SLC10A3, DYNC2H1, TUBGCP6, MAGED1, GH1, ATG13, SLC7A14, CAPS2, TMEM63C, PPP1R13L,
POU1F1, AGAP6, TCTN1, ABHD10, UNC13A, SIX6, ZNF132, CLBA1, DZIP1, FANCL, DROSHA, ZFHX2, TUB, NOL4, C20orf96, CCDC12, LINC02693, MAPK8IP3, GATD1, ZNF569, CASD1, BEX1, ABCB9, TMEM102, COA5

Transcription factor: ZNF23 (zinc finger protein 23)
